angiotensin-activated signaling pathway
Xenopus laevis, Gene Ontology annotations

A G protein-coupled receptor signaling pathway initiated by angiotensin II binding to its receptor on the surface of a target cell, and ending with the regulation of a downstream cellular process, e.g. transcription.

Identifier: GO:0038166
Synonyms: angiotensin II-mediated signaling pathway; angiotensin receptor signaling pathway
Parent terms: is a G protein-coupled receptor signaling pathway; part of cellular response to angiotensin
Child terms with annotated genes: phospholipase C-activating angiotensin-activated signaling pathway (2)
Aspect: biological process
Evidence codes: IEA electronic annotation

Genes annotated directly (1):
- agtrap.L (angiotensin 2 receptor associated protein L homeolog): acts upstream of or within, IEA

Further genes annotated to more specific terms (2):
agtr1.L, agtr1.S
